Disease: premature ejaculation
Species: Homo sapiens
Database: Rat Genome Database disease ontology annotations
Description: The emission of SEMEN and seminal fluid during the act of preparation for sexual intercourse, i.e. before there is penetration, or shortly after penetration.
Identifier: DOID:13709
Synonyms: Ejaculatio Praecox; Premature Ejaculations
Parent terms: is a psychosexual disorder; is a sexual dysfunction
Evidence codes: ISO sequence orthology

Genes annotated directly (2):
- BDNF (brain derived neurotrophic factor): ISO PMID:34384732
- TPH2 (tryptophan hydroxylase 2): ISO PMID:34384732 | treatment, ISO PMID:34874128
